Organism: Caenorhabditis elegans
Source: WormBase phenotype annotations

Genes whose perturbation gives this phenotype (35):
- 21ur-14233 (ncRNA): (allele) WBPaper00043908
- acd-5 (DEgenerin Like): (allele) WBPaper00043908
- acr-9 (AcetylCholine Receptor): (allele) WBPaper00043908
- C02D4.9 (ncRNA): (allele) WBPaper00043908
- dat-1 (Sodium-dependent dopamine transporter): (allele) WBPaper00043908
- dnc-1 (Dynactin subunit 1;Dynein associated protein domain-containing protein): (allele) WBPaper00043908
- egl-21 (Carboxypeptidase E): (allele) WBPaper00043908
- egl-9 (Hypoxia-inducible factor prolyl hydroxylase): (allele) WBPaper00043908
- fax-1 (Nuclear hormone receptor family member fax-1): (allele) WBPaper00026828
- flp-10 (FMRF-Like Peptide): (allele) WBPaper00043908
- flp-13 (SPSAVPLIRF-amide): (allele) WBPaper00043908
- flp-33 (FMRF-Like Peptide): (allele) WBPaper00043908
- gon-2 (LSDAT_euk domain-containing protein;Transient receptor potential channel): (allele) WBPaper00043908
- gpa-8 (Guanine nucleotide-binding protein alpha-8 subunit): (allele) WBPaper00043908
- gpc-1 (Guanine nucleotide-binding protein subunit gamma): (allele) WBPaper00043908
- ins-31 (INSulin related): (allele) WBPaper00043908
- ins-35 (INSulin related): (allele) WBPaper00043908
- mec-10 (Degenerin mec-10): (allele) WBPaper00043908
- ocr-3 (Ion transport domain-containing protein): (allele) WBPaper00043908
- rab-3 (Ras-related protein Rab-3): (allele) WBPaper00043908
- ser-2 (G-protein coupled receptors family 1 profile domain-containing protein;Tyramine receptor Ser-2): (allele) WBPaper00043908
- ser-4 (G-protein coupled receptors family 1 profile domain-containing protein): (allele) WBPaper00043908
- ser-5 (G-protein coupled receptors family 1 profile domain-containing protein): (allele) WBPaper00043908
- ser-7 (G-protein coupled receptors family 1 profile domain-containing protein): (allele) WBPaper00043908
- snf-9 (Sodium-dependent nutrient amino acid transporter 1): (allele) WBPaper00043908
- T19A6.1 (PQ-loop repeat-containing protein 1): (allele) WBPaper00043908
- tph-1 (Biopterin-dependent aromatic amino acid hydroxylase family profile domain-containing protein): (allele) WBPaper00043908
- trpl-5 (Ion_trans domain-containing protein): (allele) WBPaper00043908
- unc-10 (Rab-3-interacting molecule unc-10): (allele) WB:WBVar00142961
- unc-127: (allele) WBPaper00043908
- unc-24 (Band 7 domain-containing protein): (allele) WB:WBVar00142989
- unc-29 (Acetylcholine receptor subunit beta-type unc-29): (allele) WBPaper00043908
- unc-7 (Innexin;Innexin unc-7): (allele) WBPaper00000214
- ZK1290.18 (ncRNA): (allele) WBPaper00043908
- zyg-9 (Zygote defective protein 9): (allele) WBPaper00043908

Phenotype: backing increased
Animals spend more time backing compared to control animals.
Identifier: WBPhenotype:0000353
Parent terms: is a backward locomotion variant
